GO term: regulation of extracellular matrix assembly
Species: Sus scrofa
Database: Gene Ontology annotations
Description: Any process that modulates the frequency, rate or extent of extracellular matrix assembly.
Identifier: GO:1901201
Parent terms: is a regulation of cellular component biogenesis; is a regulation of extracellular matrix organization
Regulates: regulates extracellular matrix assembly
Child terms with annotated genes: negative regulation of extracellular matrix assembly (1); positive regulation of extracellular matrix assembly (4)
Aspect: biological process
Evidence codes: IEA electronic annotation

Genes annotated directly (2):
- AGT (angiotensinogen): involved in, IEA
- NOTCH1 (notch receptor 1): involved in, IEA

Further genes annotated to more specific terms (5):
- SMAD4 (SMAD family member 4)
- POPDC1 (popeye domain cAMP effector 1)
- TGFBR3 (transforming growth factor beta receptor 3)
- EMILIN1 (elastin microfibril interfacer 1)
- RGCC (regulator of cell cycle)
